# Abnormal Lymphangiogenesis MP:0008778

Organism: Mus musculus
Source: Enrichr library MGI Mammalian Phenotype Level 4 2024
Set type: genes associated with a phenotype
Resource: http://www.informatics.jax.org/

Genes (12):
- Adamts3 (ADAM metallopeptidase with thrombospondin type 1 motif 3)
- Ccbe1 (collagen and calcium binding EGF domains 1)
- Dstn (destrin)
- Flt4 (FMS-like tyrosine kinase 4)
- Tbx1 (T-box 1)
- Nrp2 (neuropilin 2)
- Pik3ca (phosphatidylinositol-4,5-bisphosphate 3-kinase catalytic subunit alpha)
- Svep1 (sushi, von Willebrand factor type A, EGF and pentraxin domain containing 1)
- Syk (spleen tyrosine kinase)
- Tie1 (tyrosine kinase with immunoglobulin-like and EGF-like domains 1)
- Vegfc (vascular endothelial growth factor C)
- Zbtb46 (zinc finger and BTB domain containing 46)
